Relations of Homo sapiens FGF11 in MSigDB transcription factor motif sets, through Pathway Commons

FGF11 has its expression controlled by BACH2; DDIT3; E2F1; EBF2; GCM1; GTF2A1; GTF2A2; GTF3A; HIF1A; JUN; LMO2; MAFG; MAZ; MYC; MYCN; MYOD1; NF1; NFE2; NFE2L1; NFE2L2; NR1H4; OR5I1; PAX4; POU2F1; RXRB.
FGF11 has its expression controlled by SMAD3; SP1; STAT5A; TCF3; TFAP2C; TP53; ZEB1.